ulcerative colitis
Homo sapiens, GenCC gene-disease validity submissions

Identifier: MONDO:0005101

Genes (1):
- SCGN (secretagogin, EF-hand calcium binding protein): moderate (autosomal recessive, PanelApp Australia) PMID:31663849
